# U937 HAEMATOPOIETIC AND LYMPHOID TISSUE TenPx31

Organism: Homo sapiens
Source: Enrichr library CCLE Proteomics 2020
Set type: proteins with high abundance in a cell line or tissue by mass spectrometry
Resource: https://portals.broadinstitute.org/ccle

Genes (636):
SLC2A5, ROS1, MARK3, MYO7A, RPL5, SHC3, RAD54B, CNTLN, SERF2, KTI12, CTSG, APEX1, GMIP, ARID5A, CTU1, UBA1, ATAD2B, PLA2G4A, FAH, DGKZ, INPP5D, BRAF, CEP120, VAMP7, TCAIM,
PSMG2, JOSD2, DOCK2, SNX2, AIF1, RAB44, EEF2, PEX7, MYO1G, MPG, CHI3L1, CD69, GDI2, SETMAR, CDKN1C, ITGAM, MTHFS, HSPA14, SYNGAP1, MOB1B, CWF19L1, INPP5B, KIF2C, GPI, SFI1,
CIAO2A, DENND4A, TOP2B, PCYOX1L, SATB1, MAPK14, MAN2B1, TNPO3, PLCG2, BUB1B, NAAA, ADAMTSL1, ABR, PPP5C, USP35, SMC1B, KCNAB2, RPIA, CAB39L, RCC2, ASB3, CORO6, XPO1, XDH, THAP12,
NCAPD2, ANKRD10, SPI1, FBH1, FES, AMPD1, SIGLEC5, CAB39, ANKS1B, CD4, PSMA7, PHKA2, EFL1, AAGAB, STK26, CLEC2B, WIPI2, ELMO1, LYSMD2, ADSS1, CLEC11A, DENND1A, ZC3H15, BTK, TAOK3,
TAF1, SMARCA2, ALKBH4, PRPSAP1, HS6ST1, SEPTIN6, RNASEL, SH3BP2, REPIN1, RBPJ, PTPRN2, STK38, RPS6KA2, TMEM26, ALOX5AP, NFE2, RINL, ZNF451, ESCO2, CMTR1, CAD, PIK3R2, RNF166, RTF1, PIK3CB,
IKBKE, PLCB2, LIF, IL2RG, KIF15, PRAM1, SYK, ZNF512, PIK3R1, S100B, ESD, F8A1, MDH1, RILPL2, CAMK1, USP8, DOCK8, RASSF2, PSMF1, ZNG1A, ITGB2, MCM6, PTPN6, MMP11, MAP2K7,
GNB3, FCF1, YTHDC2, RHOA, TENM1, BABAM2, ZNF419, DIS3, GRB10, KDM1B, PRPS1, GK, TDP1, SCAPER, PRPF39, KPNA1, IKZF4, SMYD3, USP4, GTSF1, OLA1, VAV1, RNASE3, ARHGEF1, DOK2,
PPIP5K1, POLM, PIK3CD, RPL11, BCL11A, FANCE, SASH3, ZSCAN18, CCDC22, ME2, SMC4, RPS11, NARS1, METTL5, PTPRA, TUBGCP4, CLSTN2, LRRC40, TCP1, RGS12, MCM3, PRPSAP2, RIC8B, DEPTOR, MOB3A,
NUF2, RRP9, CCDC144A, TLR9, HERC3, ARIH1, MCM2, YDJC, KYAT1, SKAP2, KREMEN2, ELP4, RNASE2, SPG21, SMCHD1, FARSA, ROCK1, ULK3, ZCCHC3, NDOR1, IFRD1, CD93, ESPL1, KCNK6, LRMDA,
PCYT2, HHIP, RASAL3, ATP10D, PSMG1, CYRIA, HCK, RHOU, SNRK, RNF135, CAMKK2, UNC13D, ARHGAP9, CLYBL, EIF5B, ADCY7, NSMAF, CCZ1, MPC1, TTI2, TFCP2, NBEAL2, SERPINB1, IFRD2, HEATR5B,
RAB3GAP2, MCM8, PRXL2B, PKN1, ARAF, SRPK1, SNF8, ARHGEF6, GALNT11, PTPN7, ARHGEF18, XPNPEP1, STAT5B, AP5S1, ZNF616, ARRB1, PPP6C, PYCARD, TFEB, AZU1, NCF1B, JAK2, KAT8, ACTR8, POMGNT2,
PRMT2, RPS4X, ANKS3, CDC45, OARD1, NEK3, FCHO1, ITGAX, NLRP10, PAAF1, DNAJC2, PELO, FLI1, TSR1, ANKK1, CLASP2, ZNF280D, PIK3CG, ELP6, GGA2, DOK3, IMPA2, TRPM7, ACAP1, PPIP5K2,
PAN3, USP3, ZUP1, EFHD2, WIPF1, SPAST, GFUS, KHK, PCTP, NEIL2, SLC36A1, TBC1D2B, RAB19, SIRT2, NSUN5, PTER, PPP2R2B, RASGRP2, SYCE1, SPA17, PDE12, STX11, NUDT3, SLC9A3, COMMD5,
AP5M1, PBX2, VAV3, CWC27, GON7, SULT1A3, IREB2, OSGEP, MCM5, MNDA, MYSM1, GSTCD, LARS1, FBXL19, RAB33A, PTGDS, SMC1A, HAUS3, POC5, NCKAP5, PDK3, BIN2, RETN, VPS13C, LAT2,
DNM1L, PTK2B, DUS3L, LZTFL1, DIS3L, TBXAS1, HSPB7, SIX5, CDIN1, RIOK2, AHCY, ABHD2, C22orf39, MCM4, DENND10, YARS1, TSEN54, DARS1, LAIR1, MAP4K1, GPN3, CST7, MED18, AIMP2, CD84,
KIAA1143, DNAAF10, AGAP2, MTMR14, ATG7, MYCBP2, TMEM259, FKBP5, PARP16, TBCK, FBXO6, RPS6KB1, S100A4, WAS, RPS2, RAB37, LGALS9C, DIAPH2, RENBP, GPN2, OSGEPL1, CYBB, PPM1B, KIAA0930, STK4,
RAP1GAP2, FZR1, KATNA1, PSTPIP1, QTMAN, CSK, PRUNE1, ACSS1, RPL36A, STMN4, UBA3, PRKCD, GALK2, INTS15, ABCE1, SSB, ARIH2, WDSUB1, CLCN5, EFHB, EPRS1, TTC27, KIT, ZFP36L2, SLC25A40,
GLO1, ELP2, ATP2A3, ATG4C, LCP1, EYA3, POLD3, CPNE1, DNAJC17, GALNT14, ADA2, RTTN, CRYZL1, CXorf38, HEATR3, QARS, SLK, FYB1, ADISSP, PDK1, NAT1, SBNO2, LTV1, VPS8, XPO7,
RNASEH2B, FIBP, GBP5, ZNHIT6, ELP1, RAB27A, LIG1, TBCE, KBTBD11, TMEM45A, MX2, CRACR2A, MYB, PTPRC, TRIM65, ARHGAP4, SPN, NUP210, EFHC1, PIP4K2B, MAPDA, UPF2, PARVG, NHSL2, DBI,
MCM7, RIN3, GALK1, ENTPD1, MYO1F, CHD1L, USP24, VRK1, PGGHG, PIP4K2A, PDRG1, CAPN7, ACO1, ZNF776, MAP3K2, UAP1L1, METTL4, RAB28, ITGAL, HGF, DNPH1, QTRT2, PIK3C2B, FERMT3, PRKCB,
PANK2, IGFLR1, OCRL, EVC2, ARHGEF2, SHQ1, PLXNC1, CRMP1, TAF1B, SHPRH, VRK3, GNB1L, ARHGAP15, MSH6, POLA1, CAPG, ARAP2, DPP8, TRAF3IP3, GRAMD4, DENND4B, SMIM7, ASB8, S100P, DTNBP1,
TSC22D4, MATN3, NCF4, MVB12B, CAMKMT, ABHD17A, PHF8, CYRIB, DEF6, EMILIN2, PMS1, SMC2, MTUS1, GLUL, DENND3, IMPDH1, ARRB2, SETDB2, INPP4A, TSN, ATG3, LAGE3, HUWE1, ZNF76, LYZ,
WDR7, MCMBP, PLCB1, CCT4, EIF4E3, SOWAHD, DCP2, RB1, CNTNAP2, POLD1, SORL1, MYD88, DOCK11, PLEK, ZNF84, TPCN2, ACADS, TPP2, TBC1D24, ZNF706, HSP90AA4P, TSNAX, PUS1, CSGALNACT2, NAPRT,
VPS36, CARD9, WDFY4, LGALS9, CHSY3, FHIP1B, EML3, CD33, RPUSD2, SMG7, PDCD6IP, ELANE, THUMPD2, APOBR, SACM1L, PFKL, AASDHPPT, CSAD, PPP6R1, TBC1D5, SNX5, ZNF280C, ACSL6, TBC1D32, RMC1,
ACTR2, PIK3AP1, DDX12P, KLHL36, RPA1, PECAM1, CEBPA, TPSAB1, MSN, RNPEP, RGS18, CEP104, APAF1, POC1B, ACTL8, ANKRD27, SEPTIN3, PLEKHA2, BLVRA, DRG1, ARHGAP45, COPS7A, USP48, ZNG1B, XPO5,
ZC3H12D, TRIM24, PDS5A, SPRTN, CCND3, MAPKAPK3, HAT1, KDM4B, MAGI2, SULT1B1, DMXL2
